Organism: Homo sapiens
Source: Harmonizome dataset PFOCR Pathway Figure Associations 2024
Set type: pathway
Association: protein-pathway associations extracted from figures in published literature
Measurement: association by literature curation

Genes (8):
- ATR (ATR checkpoint kinase)
- SKP2 (S-phase kinase associated protein 2)
- SMAD4 (SMAD family member 4)
- CD2 (CD2 molecule)
- CDC25A (cell division cycle 25A)
- ATM (ATM serine/threonine kinase)
- CDK2 (cyclin dependent kinase 2)
- CCNB2 (cyclin B2)

Gene list: PMC1929113__F6
Upregulation of cyclins and CDKs in melanoma cells (Pathway Figure Optical Character Recognition, )
Study: PMC1929113
Link: https://pfocr.wikipathways.org/figures/PMC1929113__F6.html
